# antibacterial humoral response

Organism: Macaca mulatta
Source: Gene Ontology annotations
Aspect: biological process
Evidence codes: IBA biological aspect of ancestor; IEA electronic annotation

An immune response against bacteria mediated through a body fluid. Examples of this process are the antibacterial humoral responses in Mus musculus and Drosophila melanogaster.

Genes annotated directly: involved in, IEA (12):
- CAMP (cathelicidin antimicrobial peptide)
- CTSG (cathepsin G)
- DAO (D-amino acid oxidase)
- DEFB1 (defensin beta 1)
- FAU (FAU ubiquitin like and ribosomal protein S30 fusion)
- JCHAIN (joining chain of multimeric IgA and IgM)
- LOC107000809 (large ribosomal subunit protein eL39)
- MAMU-E (major histocompatibility complex, class I, E)
- PLA2G1B (phospholipase A2 group IB)
- PLA2G6 (phospholipase A2 group VI)
- RNASE4 (ribonuclease A family member 4)
- RNASE7 (ribonuclease A family member 7)

Genes annotated directly: involved in, IBA (38):
- A0A1D5QQV7
- A0A5F7ZAL9
- A0A5F7ZH18
- A0A5F7ZNN1
- A0A5F8AD54
- ANG (angiogenin)
- DEFA1 (defensin alpha 1)
- DEFA4 (defensin, alpha 4, corticostatin)
- DEFA6 (defensin alpha 6)
- F7HL06
- H2BC14 (H2B clustered histone 14)
- H2BC15 (H2B clustered histone 15)
- H2BC17 (H2B clustered histone 17)
- H2BC18 (H2B clustered histone 18)
- H2BC26 (H2B clustered histone 26)
- H2BC5 (H2B clustered histone 5)
- H2BC9 (H2B clustered histone 9)
- H9H4Y2
- LOC574310 (alpha-defensin 3 precursor)
- LOC714001 (histone H2B type 1-K)
- LPO (lactoperoxidase)
- P60031
- P60032
- P82319
- P82320
- PI3 (peptidase inhibitor 3)
- RTD1A (demidefensin 2)
- RTD1B (demidefensin 1)
- RTD1C (demidefensin 3)
- TF (transferrin)
- WFDC10A (WAP four-disulfide core domain 10A)
- WFDC10B (WAP four-disulfide core domain 10B)
- WFDC11 (WAP four-disulfide core domain 11)
- WFDC12 (WAP four-disulfide core domain 12)
- WFDC13 (WAP four-disulfide core domain 13)
- WFDC2 (WAP four-disulfide core domain 2)
- WFDC5 (WAP four-disulfide core domain 5)
- WFDC9 (WAP four-disulfide core domain 9)

Genes annotated directly: involved in, IBA; IEA (9):
- H2BC11 (H2B clustered histone 11)
- H9H2V9
- A0A5F8ADS5
- H2BC12 (H2B clustered histone 12)
- BPIFA1 (BPI fold containing family A member 1)
- H2BC10 (H2B clustered histone 10)
- RNASE6 (ribonuclease A family member 6)
- SLPI (secretory leukocyte peptidase inhibitor)
- LTF (lactotransferrin)

Further genes annotated to more specific terms (3):
- ELANE (elastase, neutrophil expressed)
- FGB (fibrinogen beta chain)
- KLK5 (kallikrein related peptidase 5)

Identifier: GO:0019731
Parent terms: is a antimicrobial humoral response; is a defense response to bacterium
Child terms with annotated genes: antibacterial peptide production (2); induction of bacterial agglutination (1)
